Organism: Homo sapiens
Source: Harmonizome dataset Reactome Pathways 2024
Set type: pathway
Association: protein-pathway associations from curated pathways
Measurement: association by literature curation

Genes (8):
- MRAS (muscle RAS oncogene homolog)
- PPP1CB (protein phosphatase 1 catalytic subunit beta)
- RAF1 (Raf-1 proto-oncogene, serine/threonine kinase)
- SHOC2 (SHOC2 leucine rich repeat scaffold protein)
- ARAF (A-Raf proto-oncogene, serine/threonine kinase)
- PPP1CC (protein phosphatase 1 catalytic subunit gamma)
- BRAF (B-Raf proto-oncogene, serine/threonine kinase)
- YWHAB (tyrosine 3-monooxygenase/tryptophan 5-monooxygenase activation protein beta)

Gene set: Signaling by MRAS-complex mutants
Link: https://reactome.org/PathwayBrowser/#/R-HSA-9660537
